Organism: Rattus norvegicus
Source: Gene Ontology annotations
Aspect: molecular function
Evidence codes: IBA biological aspect of ancestor; IDA direct assay; IEA electronic annotation; IMP mutant phenotype; ISO sequence orthology; ISS sequence or structural similarity

Genes annotated directly (3):
- Pgk2: enables, IEA; IBA; ISO
- Pgk1l1: enables, IEA
- Pgk1: enables, IDA PMID:1834654; IMP PMID:3091090; IDA PMID:6405813; IEA; 3 more

GO term: phosphoglycerate kinase activity
Catalysis of the reaction: 3-phospho-D-glycerate + ATP = 3-phospho-D-glyceroyl phosphate + ADP + H+.
Identifier: GO:0004618
Parent terms: is a kinase activity; is a phosphotransferase activity, carboxyl group as acceptor
